Organism: Dictyostelium discoideum
Source: Gene Ontology annotations
Aspect: biological process
Evidence codes: IBA biological aspect of ancestor

Genes annotated directly (1):
- vmp1 (TMEM49 family protein): involved in, IBA

Further genes annotated to more specific terms (93):
- abcG18 (ABC transporter G family protein)
- abcG2 (ABC transporter G family protein)
- act1 (hypothetical protein)
- act10 (hypothetical protein)
- act11 (hypothetical protein)
- act12 (hypothetical protein)
- act13 (hypothetical protein)
- act14 (hypothetical protein)
- act15 (hypothetical protein)
- act16 (hypothetical protein)
- act17 (hypothetical protein)
- act19 (hypothetical protein)
- act2 (hypothetical protein)
- act20 (hypothetical protein)
- act21 (hypothetical protein)
- act22 (hypothetical protein)
- act24 (hypothetical protein)
- act3 (hypothetical protein)
- act4 (hypothetical protein)
- act5 (hypothetical protein)
- act6 (hypothetical protein)
- act7 (hypothetical protein)
- act8 (hypothetical protein)
- act9 (hypothetical protein)
- apm1 (clathrin-adaptor medium chain AP-1)
- apm3 (clathrin-adaptor medium chain AP-3)
- arsA (arsenite transport subunit A)
- atg9 (autophagy protein 9)
- calA (hypothetical protein)
- cenB (hypothetical protein)
- cog2 (oligomeric Golgi complex component)
- cog6 (oligomeric Golgi complex component)
- cog7 (oligomeric Golgi complex component)
- DDB_G0267752 (hypothetical protein)
- DDB_G0268048 (UPF0172 protein)
- DDB_G0269942 (hypothetical protein)
- DDB_G0271088 (hypothetical protein)
- DDB_G0272746 (hypothetical protein)
- DDB_G0274715 (hypothetical protein)
- DDB_G0274805 (SH3 domain-containing protein)
- DDB_G0275331 (hypothetical protein)
- DDB_G0275849 (UPF0139 membrane protein)
- DDB_G0276243 (hypothetical protein)
- DDB_G0277133 (SNF7 family protein)
- DDB_G0277149 (hypothetical protein)
- DDB_G0278773 (major sperm protein domain-containing protein)
- DDB_G0279823 (hypothetical protein)
- DDB_G0280235 (DUF1682 family protein)
- DDB_G0281815 (DUF410 family protein)
- DDB_G0282233 (hypothetical protein)
- DDB_G0283055 (RabGAP/TBC domain-containing protein)
- DDB_G0283687 (RNA recognition motif-containing protein RRM)
- DDB_G0283855 (hypothetical protein)
- DDB_G0287165 (AAA ATPase domain-containing protein)
- DDB_G0287445 (hypothetical protein)
- DDB_G0288009 (UPF0663 family protein)
- DDB_G0288569 (hypothetical protein)
- DDB_G0289915 (hypothetical protein)
- DDB_G0289961 (transmembrane protein)
- DDB_G0290971 (hypothetical protein)
- DDB_G0292524 (hypothetical protein)
- DDB_G0293138 (hypothetical protein)
- DDB_G0293626 (DUF590 family protein)
- dnajc13 (hypothetical protein)
- dnmA (DNA -methyltransferase)
- dymA (dynamin like protein)
- empA (hypothetical protein)
- empB (hypothetical protein)
- empC (hypothetical protein)
- fia (actin domain-containing protein)
- grpA (golgi reassembly stacking protein)
- icmA-1 (prenylcysteine methyltransferase)
- icmA-2 (prenylcysteine methyltransferase)
- ireA (IRE family protein kinase)
- lvsA (BEACH domain-containing protein)
- mmgt (TMEM32 family protein)
- mtaA (XMAP215 family protein)
- nxnA (annexin VII)
- rab2A (Rab GTPase)
- racH (Rho GTPase)
- rtoA (hypothetical protein)
- sec1 (Sec1-like family protein)
- tmem111 (DUF850 family protein)
- tmem33 (TMEM33 family protein)
- tmem93 (DUF786 family protein)
- tsg101 (tumor susceptibility gene 101 protein)
- tstD
- vps11 (7-fold repeat in clathrin and VPS proteins repeat-containing protein)
- vps18 (7-fold repeat in clathrin and VPS proteins repeat-containing protein)
- vps20 (SNF7 family protein)
- vps32 (SNF7 family protein)
- vps60 (SNF7 family protein)
- yipf5 (Yip1 domain-containing protein)

GO term: endomembrane system organization
A process that is carried out at the cellular level which results in the assembly, arrangement of constituent parts, or disassembly of the endomembrane system.
Identifier: GO:0010256
Synonyms: endomembrane organization; endomembrane system organisation
Parent terms: is a cellular component organization
Child terms with annotated genes: nuclear envelope organization (12); plasma membrane organization (35); endoplasmic reticulum organization (16); Golgi organization (19); endosome organization (14)
